intestinal absorption (GO:0050892)
Danio rerio, FishEnrichr library GO Biological Process GeneRIF Predicted zscore

Set type: genes predicted for the term from their co-expression with genes already linked to it

Genes (118):
- ajuba (ajuba LIM protein)
- anln (anillin, actin binding protein)
- arf1 (ARF GTPase 1)
- aspm (assembly factor for spindle microtubules)
- asz1 (ankyrin repeat, SAM and basic leucine zipper domain containing 1)
- aurka (aurora kinase A)
- aurkb (aurora kinase B)
- avd (avidin)
- bmb (brambleberry)
- cad (carbamoyl-phosphate synthetase 2, aspartate transcarbamylase, and dihydroorotase)
- caprin2 (caprin family member 2)
- ccnb1 (cyclin B1)
- ccnb2 (cyclin B2)
- ccne1 (cyclin E1)
- cdc25b (cell division cycle 25B)
- cdh1 (cadherin 1, type 1, E-cadherin (epithelial))
- cdk2 (cyclin dependent kinase 2)
- cdt1 (chromatin licensing and DNA replication factor 1)
- cenpw (centromere protein W)
- cnot8 (CCR4-NOT transcription complex, subunit 8)
- cnp (2',3'-cyclic nucleotide 3' phosphodiesterase)
- ctcf (CCCTC-binding factor (zinc finger protein))
- ctnna1 (catenin alpha 1)
- ctnnb2 (catenin, beta 2)
- ctsba (cathepsin Ba)
- cyp11a1.1 (cytochrome P450 family 11 subfamily A member 1, tandem duplicate 1)
- ddx39ab (DExD-box helicase 39Ab)
- desi2 (desumoylating isopeptidase 2)
- dhfr (dihydrofolate reductase)
- dnmt1 (DNA methyltransferase 1)
- dtl (denticleless E3 ubiquitin protein ligase adapter)
- dvl2 (dishevelled segment polarity protein 2)
- eif4ebp3l (eukaryotic translation initiation factor 4E binding protein 3, like)
- elavl1a (ELAV like RNA binding protein 1a)
- elavl2 (ELAV like RNA binding protein 2)
- eomesa (eomesodermin homolog a)
- epb41l5 (erythrocyte membrane protein band 4.1 like 5)
- epcam (epithelial cell adhesion molecule)
- esco2 (establishment of sister chromatid cohesion N-acetyltransferase 2)
- ezh2 (enhancer of zeste 2 polycomb repressive complex 2 subunit)
- fbl (fibrillarin rRNA 2'-O-methyltransferase)
- fgfr1a (fibroblast growth factor receptor 1a)
- gdf3 (growth differentiation factor 3)
- gspt1l (G1 to S phase transition 1, like)
- hcfc1a (host cell factor C1a)
- hdac1 (histone deacetylase 1)
- hells (helicase, lymphoid specific)
- hmmr (hyaluronan mediated motility receptor)
- irag2 (inositol 1,4,5-triphosphate receptor associated 2)
- jmjd6 (jumonji domain containing 6, arginine demethylase and lysine hydroxylase)
- kif11 (kinesin family member 11)
- lbr (lamin B receptor)
- llgl1 (LLGL scribble cell polarity complex component 1)
- lmo7b (LIM domain 7b)
- lnx2b (ligand of numb-protein X 2b)
- med24 (mediator complex subunit 24)
- metap2b (methionyl aminopeptidase 2b)
- micall2a (mical-like 2a)
- micall2b (mical-like 2b)
- mid1ip1l (MID1 interacting protein 1, like)
- mkks (MKKS centrosomal shuttling protein)
- mthfd1b (methylenetetrahydrofolate dehydrogenase (NADP+ dependent) 1b)
- nanog (nanog homeobox)
- ncapd2 (non-SMC condensin I complex, subunit D2)
- ncaph (non-SMC condensin I complex, subunit H)
- nolc1 (nucleolar and coiled-body phosphoprotein 1)
- nucleolin (nucleolin multifunctional protein)
- nusap1 (nucleolar and spindle associated protein 1)
- pak4 (p21 protein (Cdc42/Rac)-activated kinase 4)
- panx1a (pannexin 1a)
- pcna (proliferating cell nuclear antigen)
- pip5k1aa (phosphatidylinositol-4-phosphate 5-kinase, type I, alpha, a)
- piwil2 (piwi-like RNA-mediated gene silencing 2)
- plk1 (polo-like kinase 1 (Drosophila))
- plrg1 (pleiotropic regulator 1)
- porcnl (porcupine O-acyltransferase like)
- pou5f3 (POU domain, class 5, transcription factor 3)
- prim1 (DNA primase subunit 1)
- prmt6 (protein arginine methyltransferase 6)
- prpf8 (pre-mRNA processing factor 8)
- rac1a (Rac family small GTPase 1a)
- racgap1 (Rac GTPase activating protein 1)
- rad21a (RAD21 cohesin complex component a)
- rarab (retinoic acid receptor, alpha b)
- rbpja (recombination signal binding protein for immunoglobulin kappa J region a)
- ror2 (receptor tyrosine kinase-like orphan receptor 2)
- ruvbl1 (RuvB-like AAA ATPase 1)
- ruvbl2 (RuvB-like AAA ATPase 2)
- ryk (receptor like tyrosine kinase)
- sae1 (SUMO1 activating enzyme subunit 1)
- sall4 (spalt-like transcription factor 4)
- sass6 (SAS-6 centriolar assembly protein)
- selenoh (selenoprotein H)
- slc16a3b (solute carrier family 16 member 3b)
- slc2a10 (solute carrier family 2 member 10)
- smad5 (SMAD family member 5)
- smarca4a (SWI/SNF related BAF chromatin remodeling complex subunit ATPase 4a)
- smyd5 (SMYD family member 5)
- snai1a (snail family zinc finger 1a)
- snu13b (SNU13 homolog, small nuclear ribonucleoprotein b (U4/U6.U5))
- sox11b (SRY-box transcription factor 11b)
- sox19b (SRY-box transcription factor 19b)
- spns1 (SPNS lysolipid transporter 1, lysophospholipid)
- ssrp1a (structure specific recognition protein 1a)
- tbp (TATA box binding protein)
- tdgf1 (teratocarcinoma-derived growth factor 1)
- tjp3 (tight junction protein 3)
- tmprss4a (transmembrane serine protease 4a)
- tnpo2a (transportin 2a)
- top2a (DNA topoisomerase II alpha)
- tor1 (torsin family 1)
- tp53 (tumor protein p53)
- ttk (ttk protein kinase)
- ube2ib (ubiquitin-conjugating enzyme E2Ib)
- uhrf1 (ubiquitin-like with PHD and ring finger domains 1)
- unga (uracil DNA glycosylase a)
- utp25 (UTP25 small subunit processor component)
- vangl2 (VANGL planar cell polarity protein 2)
